GO term: beta-fructofuranosidase activity
Species: Rattus norvegicus
Database: Gene Ontology annotations
Description: Catalysis of the reaction: a fructofuranosylated fructofuranosyl acceptor + H2O = a non fructofuranosylated fructofuranosyl acceptor + a beta-D-fructofuranoside.
Identifier: GO:0004564
Synonyms: beta-D-fructofuranoside fructohydrolase activity
Parent terms: is a hydrolase activity, hydrolyzing O-glycosyl compounds
Child terms with annotated genes: sucrose alpha-glucosidase activity (3)
Aspect: molecular function
Evidence codes: IDA direct assay

Genes annotated directly (1):
- Si (sucrase-isomaltase): enables, IDA PMID:6802834

Further genes annotated to more specific terms (2):
- Mgam2 (maltase-glucoamylase 2)
- Mgam (maltase-glucoamylase)
